Compounds and their targets, DGIdb
Organism: Homo sapiens

G4460: MYB (TdgClinicalTrial)
AMINOPTERIN: MYC (NCI)
ADOZELESIN: MYC (NCI)
LOBAPLATIN: MYC (NCI)
MITOGUAZONE: MYC (NCI)
BIZELESIN: MYC (NCI)
ORNITHINE DECARBOXYLASE INHIBITOR: MYC (NCI)
RECOMBINANT MACROPHAGE COLONY-STIMULATING FACTOR: MYC (NCI)
COBALT CO-60: MYC (NCI)
AN-9: MYC (NCI)
IL-9: MYC (NCI); CCN2 (NCI); IL9R (NCI)
DAB: MYC (NCI); TP53 (NCI)
PHOSPHORODIAMIDATE MORPHOLINO OLIGOMER AVI-4126: MYC (TdgClinicalTrial)
AVI-5126: MYC (TdgClinicalTrial)
DINUTUXIMAB: MYCN (FDA, PharmGKB)
UshStat: MYH7 (TTD)
ME-3407: MYLK (TTD)
COMPOUND 17 [PMID: 36111834]: MYLK4 (inhibitor; GuideToPharmacology); PIKFYVE (inhibitor; GuideToPharmacology)
MANNOMUSTINE: MYO9B (NCI)
EF-1: MYOD1 (NCI)
CYCLOPENTYL PALMITATE: NAAA (DTC)
ARN726: NAAA (inhibitor; GuideToPharmacology)
ARN19702: NAAA (inhibitor; GuideToPharmacology)
F215: NAAA (inhibitor; GuideToPharmacology)
CCP: NAAA (inhibitor; GuideToPharmacology)
ACETYLGLUCOSAMINE: NAGLU (TTD)
CARGLUMIC ACID: NAGS (FDA, PharmGKB); CPS1 (positive modulator; ChEMBL, TTD)
CO2+: NALCN (blocker; GuideToPharmacology)
CHS-828: NAMPT (TTD)
GMX1777: NAMPT (TTD, TdgClinicalTrial)
TEGLARINAD CHLORIDE: NAMPT (inhibitor; ChEMBL)
DAPORINAD: NAMPT (inhibitor; ChEMBL, TTD)
ARN19874: NAPEPLD (inhibitor; GuideToPharmacology)
LEI-401: NAPEPLD (inhibitor; GuideToPharmacology)
GNE-617: NAPRT (CIViC)
SOLITHROMYCIN: NAT2 (PharmGKB)
ISONIAZID / PYRAZINAMIDE / RIFAMPIN: NAT2 (PharmGKB)
GPI-15427: NBN (CIViC)
FGLL: NCAM1 (TTD)
CD56 CAR T cells: NCAM1 (TTD)
